Organism: Arabidopsis thaliana
Source: Gene Ontology annotations
Aspect: biological process
Evidence codes: IEA electronic annotation

Genes annotated directly (2):
- CDT1A (CDT1-like protein A): involved in, IEA
- CDT1B (CDT1-like protein B): involved in, IEA

Further genes annotated to more specific terms (1):
- CDC45 (cell division cycle 45)

GO term: DNA replication preinitiation complex assembly
The aggregation, arrangement and bonding together of a set of components to form the DNA replication preinitiation complex, a protein-DNA complex that is assembled at DNA replication origins as part of initiation of DNA replication. The complex consists of proteins that initiate the DNA binding, melt the helix and enable helicase activity.
Identifier: GO:0071163
Synonyms: DNA replication preinitiation complex formation; pre-IC complex assembly
Parent terms: is a cell cycle process; is a protein-DNA complex assembly; part of nuclear DNA replication
Child terms with annotated genes: mitotic DNA replication preinitiation complex assembly (1)
